Organism: Homo sapiens
Source: Harmonizome dataset Pathway Commons Protein-Protein Interactions
Set type: interacting protein
Association: protein-protein associations from low-throughput or high-throughput protein-protein interaction data
Measurement: association by data aggregation

Genes (2):
NEK2, FCER1G

Gene set: CLEC4C
C-type lectin domain family 4, member C. This gene encodes a member of the C-type lectin/C-type lectin-like domain (CTL/CTLD) superfamily. Members of this family share a common protein fold and have diverse functions, such as cell adhesion, cell-cell signalling, glycoprotein turnover, and roles in inflammation and immune response. The encoded type 2 transmembrane protein may play a role in dendritic cell function. Two transcript variants encoding distinct isoforms have been identified for this gene. [provided by RefSeq, Jul 2008] (NCBI Entrez Gene Database, 170482)
Link: http://www.ncbi.nlm.nih.gov/gene/170482
